Organism: Homo sapiens
Source: Harmonizome dataset HuGE Navigator Gene-Phenotype Associations
Set type: phenotype
Association: gene-phenotype associations by automated GWAS curation
Measurement: genetic association by text-mining

Genes (478):
ABCB1, ABCC3, ABCG2, ABL1, ACVR1B, ADH5, ADH6, AGO1, AKT1, AKT2, ALCAM, ALDH18A1, ALDH1A1, ALK, ALOX12, ALOX15, AMER1, ANGPT4, ANGPTL1, APC, APEX1, AR, ARID1A, ATG4A, ATG9A,
ATP5F1A, ATP5MG, ATP6V1C1, AURKA, AXIN2, B2M, BACH2, BAG1, BAG3, BAG5, BAP1, BAX, BCL2, BCL2L11, BCL2L12, BCL2L2, BGLAP, BIRC5, BIRC6, BMAL1, BMF, BNIP3L, BRAF, BRCA1, BRCA2,
BRMS1, CA9, CASP2, CASP3, CASP7, CASP8, CASP8AP2, CASP9, CASR, CAV1, CAV2, CCL2, CCND1, CCR2, CCR5, CD24, CD28, CD34, CD4, CD44, CD86, CDA, CDC25C, CDC7, CDH1,
CDH13, CDK1, CDK4, CDKN1A, CDKN1B, CDKN2A, CDKN2B, CDKN2C, CDON, CEBPA, CHEK2, CLOCK, COL18A1, COX18, COX5A, CPNE3, CRP, CTBP2, CTLA4, CTNNB1, CXCL8, CXXC4, CYP17A1, CYP1A1, CYP2A6,
CYP2B6, CYP2C19, CYP2C9, CYP2D6, CYP2E1, CYP2R1, CYP3A5, DAB2IP, DDB2, DDX20, DGCR8, DHCR7, DICER1, DKK2, DKK3, DLGAP1, DNMT3B, DPP4, DPYD, DRD2, DROSHA, E2F2, E2F7, EGF, EGFR,
EHBP1, EMC8, ENDOV, EPCAM, EPHX2, ERBB2, ERBB3, ERBB4, ERCC1, ERCC2, ERCC5, ERCC6, ERN1, ESR1, ETV6, EZH1, EZH2, F2, F5, FAM3C, FANCD2, FAS, FASLG, FBXW7, FCGR2A,
FEN1, FGF2, FGF5, FGF9, FGFR1, FGFR3, FLT3, FOXL2, FOXO1, FRZB, FZD3, FZD4, GC, GEMIN4, GHITM, GHRHR, GLI1, GNAS, GNB3, GPER1, GPX1, GPX3, GPX4, GPX7, GRM1,
GSR, GSTM1, GSTM3, GSTM5, GSTP1, GSTT1, GUCY2GP, GZMB, HARS1, HDAC7, HIF1A, HLA-A, HLA-B, HLA-C, HLA-DQB1, HLA-DRB1, HLA-H, HMOX1, HNF1B, HRAS, HSPB8, ICAM1, ICOS, IDH1, IDH2,
IFNG, IFNL3, IGF1, IGF1R, IGF2-AS, IGF2BP1, IGFBP2, IGFBP5, IGSF5, IKZF1, IL10, IL12B, IL13, IL15RA, IL16, IL1A, IL1B, IL1R1, IL1RN, IL2, IL4, IL4R, IL5RA, IL6, ING1,
ITGA2, ITGB1, ITGB3, JAK2, JAZF1, KDR, KIR2DL1, KIR2DL2, KIR2DL3, KIR2DL4, KIR2DL5A, KIR2DL5B, KIR2DP1, KIR2DS1, KIR2DS2, KIR2DS3, KIR2DS4, KIR2DS5, KIR3DL1, KIR3DL2, KIR3DL3, KIR3DP1, KIR3DS1, KIT, KLK15,
KLK2, KLK3, KLK4, KMT2A, KRAS, LAMA5, LCP1, LCT, LEP, LEPR, LGR5, LINC00693, LMTK2, LTA, MACC1, MAD1L1, MAP3K7, MBD1, MBL2, MCL1, MDM2, MDM4, MED12, MET, MIF,
MIR100, MIR124-1, MIR146A, MIR196A2, MIR219A1, MIR26A1, MIR27A, MIR30A, MIR30C1, MIR373, MIR423, MIR492, MIR604, MIR605, MIR608, MIR631, MLH1, MMP1, MMP14, MMP7, MMP9, MPO, MS4A1, MSH2, MSH6,
MSI1, MSMB, MTHFR, MTOR, MTR, MTRR, MYC, MYD88, NAT1, NAT2, NBN, NCOA3, NDUFA6, NEIL2, NFKB1, NFKBIB, NLRP7, NODAL, NOS2, NOS3, NOTCH1, NOTCH2, NPAS2, NPM1, NQO1,
NR1I2, NRAS, NRP1, NSMCE2, ODC1, OGG1, PAX5, PDCD6, PDGFC, PDGFRA, PECAM1, PGRMC2, PIK3C2A, PIK3CA, PIWIL1, PLK1, PLS3, PMS2, PMS2P3, PNKP, POLH, PON1, POU5F1, PPARG, PPP2R2B,
PRKCB, PROM1, PTEN, PTGES, PTGS1, PTGS2, PTPN3, PWAR1, RAD51D, RAN, RASA1, RBBP4, RCC2, RET, RGS1, RGS10, RGS11, RGS12, RGS13, RGS14, RGS16, RGS18, RGS2, RGS20, RGS22,
RGS3, RGS4, RGS5, RGS7, RGS8, RGS9, RICTOR, RING1, RNASE3, RPA1, RPS6KA3, RPS6KB1, RPS6KB2, RRM1, RRM2B, RUNX1, RXRA, SCD, SEC14L2, SELENBP1, SELENOF, SELENOP, SERPINE1, SETD1A, SFRP4,
SFXN5, SIPA1, SIRT3, SLC11A1, SLC22A12, SLC22A3, SLCO1B1, SLCO1B3, SLCO2B1, SMAD1, SMAD3, SMAD7, SMC1B, SMO, SNAI1, SOD1, SOD2, SOD3, SP1, SPARC, SPP1, SRC, SRD5A2, SST, SSTR1,
SSTR2, SUFU, SULT1A1, SULT1B1, SULT1C2, SULT4A1, TARBP2, TCF7L2, TERT, TGFB1, TGFBR1, TGFBR2, TLR2, TLR4, TMC6, TNF, TNFAIP8, TNFRSF10D, TNFRSF1B, TNFRSF21, TNFRSF8, TNFSF10, TOPBP1, TP53, TP53BP1,
TSC1, TTPA, TXN2, TXNRD1, TXNRD2, TYMS, UGT1A1, UGT1A6, UGT1A8, UGT2A3, UGT2B15, UGT2B17, UGT2B28, UGT2B7, UGT3A2, VDR, VEGFA, WNT11, WNT2B, WNT5B, WT1, XIAP, XPA, XPC, XPO5,
XRCC1, XRCC3, XRCC5

Gene list: Neoplasm Recurrence, Local
